Set: disruption
Species: Homo sapiens
Database: Harmonizome dataset GeneRIF Biological Term Annotations
Set type: biological term
Association: gene-biological term associations from literature-supported statements describing functions of genes
Measurement: association by literature curation

Genes (712):
A2M ABCA3 ABCB1 ABCC8 ABI1 ABI2 ABL1 ACSL4 ACVRL1 ADAM17 ADAM22 ADD1 ADIPOQ ADORA2A ADRA1B AFP AGTR1 AKT1 ALCAM ALDH5A1 ALOX5 ALX1 ANGPT1 ANTXR1 ANXA1
ANXA2 ANXA5 APBB1 APC APLN APLNR APOA1 APOE APP APPL1 AR ARFRP1 ARHGAP21 ARHGAP24 ARL1 ARX ASXL1 ATG16L1 ATM ATP1A2 ATP2A2 ATP2B1 ATR ATRX AURKA
AURKB BAD BANF1 BAX BCAR1 BCL11B BCL2 BCL2L1 BCL2L11 BCL6 BCR BDKRB1 BDKRB2 BDNF BECN1 BEST1 BID BIRC3 BLM BMAL1 BMP1 BMP7 BMPR1A BNC2 BRAF
BRCA1 BRCA2 BSND BTG2 BTRC C3 CA2 CACNA1A CACNA1D CACNA2D2 CALD1 CALM1 CAMP CARD11 CASP3 CASP8 CASP9 CASQ2 CASZ1 CAV1 CAV3 CBX2 CC2D1A CCDC88A CCL2
CCN3 CCN5 CCND1 CCR2 CD151 CD19 CD320 CD38 CD40 CD40LG CD44 CD47 CD74 CDC73 CDH1 CDH13 CDH2 CDH3 CDH5 CDK2 CDK2AP1 CDKN1A CDKN2A CDON CDX2
CELF1 CENPA CEP290 CETP CFB CFH CFTR CHD3 CHD7 CHD8 CHEK1 CHN2 CIB1 CLCNKA CLCNKB CLDN11 CLDN2 CLDN3 CLDN4 CLOCK CMA1 CNR1 CNTN4 CNTNAP2 CNTNAP5
COG2 COL1A1 COP1 CPE CPM CREB1 CREBBP CRIPTO CRY1 CRYAA CRYBB1 CRYGD CSK CTBP1 CTBP2 CTCFL CTNNB1 CTNND1 CTSB CTSE CTSG CTTN CX3CR1 CXCL12 CXCR4
CYB561 CYP19A1 CYP27B1 DAG1 DCTN1 DDR1 DGKD DHX9 DICER1 DIDO1 DIRAS3 DISC1 DLL1 DMBT1 DMD DNM1L DNMT1 DOCK4 DST DUSP1 DUSP9 DYNLT1 E2F7 EAF2 ECI2
EEF2K EGF EHF EHMT1 EIF2AK2 EIF2S1 EIF4G1 ELANE EMD EN2 EPHB1 EPHX2 EPOR ERBB2 ERBB3 ERCC6 ERCC8 ESR1 ESR2 ETV6 EWSR1 EXOC6 EZR F11 F2
F2R F7 FANCD2 FAS FBXW7 FCGR2B FEN1 FGD4 FGF10 FGF7 FGG FHIT FIP1L1 FKBP1B FKBP5 FKRP FLG FLI1 FN1 FOXM1 FOXP2 FOXP3 FREM1 FSHR FTL
FUBP1 FUS FYN FZD1 GAB2 GAPDH GATA1 GATA4 GATA6 GHR GLI1 GLI3 GNAS GNLY GP1BA GP6 GPER1 GRB2 GRIN1 GRM1 GRM2 GSK3B GSTA1 GSTA4 GSTP1
GZMB H19 H3-4 HCN4 HDAC1 HDAC2 HDAC6 HFE HGF HGS HIF1A HK2 HMOX1 HNF1B HNF4A HOTAIR HOXB7 HPN HPSE HSPA5 HSPA8 HSPB2 HTR2A HTRA1 IAPP
ICAM1 IDH2 IFNB1 IFNG IGF1 IGF1R IGF2 IGF2R IGFBP3 IGFBP4 IGFBP5 IKBKG IKZF1 IL12B IL17A IL18 IL1B INCENP ING1 INHBA INS INSR IP6K2 IPO7 IQGAP1
IRF6 ISG15 ITCH ITGA2B ITGA4 ITGAL ITGB1 ITGB2 ITGB3 ITGB7 JAK2 JPH2 JUP KAT5 KCNE2 KCNH2 KCNIP3 KCNJ8 KDR KEAP1 KIF17 KIF5B KISS1 KIT KLF4
KLRK1 KRAS KRT18 KSR1 LEMD3 LEP LIG1 LIN28A LINC00299 LITAF LMBR1 LMNA LPAR6 LRRC8A LRSAM1 MAD2L1 MAD2L1BP MAGI1 MAML2 MAN2A1 MAP2 MAP2K4 MAP2K7 MAP3K1 MAPK1
MAPK14 MAPK3 MAPK9 MAPRE3 MAPT MAVS MBNL1 MBNL2 MC1R MCL1 MCPH1 MDM2 MECP2 MET MFSD8 MGLL MID1 MIR124-1 MIR124-2 MIR124-3 MIR218-1 MIR221 MIR222 MIR367 MLH1
MLKL MMP14 MMP7 MMP9 MNT MRAP MRTFB MSH2 MSRB1 MTF1 MTM1 MTOR MUC1 MXI1 MYB MYC MYH9 MYLK MYO9A NANOG NBN NDE1 NDUFA13 NEDD4 NEK9
NEWENTRY NF2 NFATC2 NFE2L2 NFIA NFKB1 NFS1 NHERF1 NLRX1 NMT2 NOD1 NOD2 NOS2 NOTCH1 NOTCH2 NOX1 NOX4 NOXO1 NPAS2 NR4A1 NR5A1 NUCLEOLIN NUP42 OCLN OCRL
ODAD3 ODAM OGA OLA1 OLR1 OPHN1 OPRM1 ORAI1 PAFAH1B1 PALS1 PANX1 PATZ1 PAX6 PBX2 PCNA PDCD1 PDE3A PDGFRA PDGFRB PDPK1 PEBP1 PER1 PER2 PER3 PHLPP1
PHOX2B PIK3CA PIK3CB PIK3CG PIK3R1 PIK3R2 PITX2 PKD1 PLA2G5 PLAGL2 PLAT PLAU PLAUR PLCD1 PLCG1 PLD1 PLEC PLK3 PLXNA2 PML PMP22 POLR1B POMC PPARA PPARG
PPARGC1A PPIA PPID PPM1D PPP1CA PPP1R3A PPP2CA PPP5C PRDM1 PRIMPOL PRKACA PRKCA PRKCB PRKCD PRKCE PRKCZ PRKD1 PRKDC PRKG1 PRNP PROS1 PRPH2 PSEN1 PSEN2 PSENEN
PTEN PTGER2 PTGS2 PTHLH PTK2 PTK2B PTPRC QDPR RABEP1 RAC1 RAD51 RAD9A RAF1 RALBP1 RAN RB1 RBL2 RBP1 RELA RELN RET RFX1 RHCE RHOA RHOU
RIPK3 RNASE3 RND3 RNF128 RNF216 ROBO1 ROBO2 ROCK1 ROCK2 RPS27 RPS6KB1 RRM2 RUNX1 RUNX3 RYR2 S100A1 S100A7 S1PR1 SALL4 SAT1 SBSN SCN4A SCN9A SCRIB SDC1
SDK1 SEMA3C SEPTIN11 SEPTIN7 SEPTIN9 SERPINA7 SERPINB3 SERPINB5 SERPINE1 SERPINF2 SERPINI1 SET SETBP1 SF3B1 SFPQ SH2D1A SHH SIAH1 SIGMAR1 SIN3A SIN3B SIRT1 SLC2A4 SLC34A1 SLC49A4
SLC4A1 SLC6A3 SLC9A1 SLC9A9 SLITRK6 SMAD1 SMAD2 SMAD3 SMAD4 SMAD5 SMARCA4 SMN2 SMS SNCA SOD1 SOX18 SOX2 SOX9 SP1 SPARC SPG11 SPI1 SPIN1 SPTAN1 SRC
SRSF1 SRY SST ST8SIA1 STAT3 STIM1 STING1 STK11 STMN1 STRADA SUGT1 SYNGAP1 SZT2 TAF1C TAP1 TBC1D7 TBCE TBCEL TBPL2 TCAP TCF12 TCF3 TCF4 TCF7L2 TCN2
TET2 TGFB1 TGFBR1 TGFBR2 TGFBR3 THBS1 THRB TIAM1 TINF2 TJP1 TJP2 TLN1 TLR4 TMED7 TMEM231 TMPRSS3 TMSB4X TNF TNFRSF10B TNFRSF11A TNFSF10 TNFSF11 TOP1 TP53 TP53BP2
TP63 TPP1 TRAF3 TRAPPC2 TRB TRIM28 TRIM5 TRPC1 TRPC6 TRPV1 TSC1 TTC19 TTK TUBA1A TYRO3 TYRP1 UHRF1 USO1 USP2 USP7 UTP14C UVRAG VASP VAV2 VEGFA
VHL VPS35 VWF WNT5A WWOX WWTR1 XBP1 XPC ZFPM2 ZFYVE16 ZIC3 ZPR1
